Organism: Danio rerio
Source: Gene Ontology annotations
Aspect: molecular function
Evidence codes: IBA biological aspect of ancestor; IDA direct assay; IEA electronic annotation

Genes annotated directly (5):
- neu3.4 (sialidase 3 (membrane sialidase), tandem duplicate 4): enables, IEA
- neu4 (sialidase 4): enables, IDA PMID:17708749; IEA
- neu3.3 (sialidase 3 (membrane sialidase), tandem duplicate 3): enables, IDA PMID:17708749; IEA
- neu3.1 (sialidase 3 (membrane sialidase), tandem duplicate 1): enables, IDA PMID:17708749; IEA
- neu3.5 (sialidase 3 (membrane sialidase), tandem duplicate 5): enables, IEA; IBA

GO term: exo-alpha-sialidase activity
Catalysis of the hydrolysis of alpha-(2->3)-, alpha-(2->6)-, alpha-(2->8)-glycosidic linkages of terminal sialic residues in oligosaccharides, glycoproteins, glycolipids, colominic acid and synthetic substrates.
Identifier: GO:0004308
Parent terms: is a alpha-sialidase activity
